Organism: Homo sapiens
Source: miEAA, NPInter mature

microRNAs (4):
- hsa-miR-28-3p
- hsa-miR-551b-5p
- hsa-miR-590-3p
- hsa-miR-21-3p

microRNA set: NONHSAG032438
